GO term: mitochondrial intermembrane space
Species: Nakaseomyces glabratus CBS 138
Database: Gene Ontology annotations
Description: The region between the inner and outer lipid bilayers of the mitochondrial envelope.
Identifier: GO:0005758
Synonyms: mitochondrial envelope lumen
Parent terms: is a organelle envelope lumen; part of mitochondrial envelope
Aspect: cellular component
Evidence codes: IEA electronic annotation

Genes annotated directly (3):
- CAGL0J08976g: located in, IEA
- HOG1 (mitogen-activated protein kinase HOG1): located in, IEA
- HSP60 (chaperone ATPase HSP60): located in, IEA
